Relations of Homo sapiens TSHB in curated interaction databases, through Pathway Commons

TSHB interacts with ANKRD46 (IntAct/BioGRID) [PMID 28514442]; ASB1 (IntAct/BioGRID) [PMID 28514442, 33961781]; CGA (HPRD) [PMID 3398850, 3839756, 6267989, 9267761]; CNTNAP3 (IntAct/BioGRID) [PMID 28514442, 33961781]; EPDR1 (IntAct/BioGRID) [PMID 28514442, 33961781]; ERC1 (IntAct/BioGRID) [PMID 28514442, 33961781]; FKBP14 (IntAct/BioGRID) [PMID 28514442, 33961781]; GPHA2 (IntAct) [PMID 12045258]; HLA-C (IntAct/BioGRID) [PMID 28514442, 33961781]; HSPA5 (IntAct/BioGRID) [PMID 28514442, 33961781]; PRMT3 (IntAct/BioGRID) [PMID 28514442, 33961781]; RICTOR (IntAct/BioGRID) [PMID 28514442, 33961781]; SMCHD1 (IntAct/BioGRID) [PMID 28514442, 33961781]; SP3 (IntAct/BioGRID) [PMID 28514442, 33961781]; TAF1 (BIND) [PMID 12808131]; TINAG (IntAct/BioGRID) [PMID 28514442, 33961781]; TSHR (HPRD) [PMID 2558651, 6138364, 8626810, 12960016, 15650352, 18606720 and 2 more]; TUBA4A (IntAct/BioGRID) [PMID 28514442]; TUBB3 (IntAct/BioGRID) [PMID 28514442, 33961781].